Gene list: f10
Species: Homo sapiens
Database: Harmonizome dataset GeneRIF Biological Term Annotations
Description: coagulation factor X. This gene encodes the vitamin K-dependent coagulation factor X of the blood coagulation cascade. This factor undergoes multiple processing steps before its preproprotein is converted to a mature two-chain form by the excision of the tripeptide RKR. Two chains of the factor are held together by 1 or more disulfide bonds; the light chain contains 2 EGF-like domains, while the heavy chain contains the catalytic domain which is structurally homologous to those of the other hemostatic serine proteases. The mature factor is activated by the cleavage of the activation peptide by factor IXa (in the intrisic pathway), or by factor VIIa (in the extrinsic pathway). The activated factor then converts prothrombin to thrombin in the presence of factor Va, Ca+2, and phospholipid during blood clotting. Mutations of this gene result in factor X deficiency, a hemorrhagic condition of variable severity. [provided by RefSeq, Jul 2008] (NCBI Entrez Gene Database, 2159)
Set type: biological term
Association: gene-biological term associations from literature-supported statements describing functions of genes
Measurement: association by literature curation

Genes (6):
- MYO7B (myosin VIIB)
- F10 (coagulation factor X)
- JPH3 (junctophilin 3)
- PITRM1 (pitrilysin metallopeptidase 1)
- AKAP12 (A-kinase anchoring protein 12)
- PCSK2 (proprotein convertase subtilisin/kexin type 2)
